# Myeloid-derived cell, Nasopharynx, Nasopharyngeal Cancer

Organism: Homo sapiens
Source: CellMarker 2.0
Tissue: Nasopharynx
Condition: Nasopharyngeal Cancer

Marker genes (3):
- LYZ (lysozyme): experiment (PMID 35096485)
- CSF3R (colony stimulating factor 3 receptor): experiment (PMID 35096485)
- CD68 (CD68 molecule): experiment (PMID 35096485)

Papers: Dissecting the heterogeneity of the microenvironment in primary and recurrent nasopharyngeal carcinomas using single-cell RNA sequencing. Oncoimmunology 2022 (PMID 35096485)
